Organism: Mus musculus
Source: miEAA, miRPathDB GO Biological process mature

microRNAs (2):
- mmu-miR-127-3p
- mmu-miR-582-3p

microRNA set: transforming growth factor beta receptor signaling pathway
